Organism: Homo sapiens
Source: miEAA, miRPathDB GO Molecular function mature

microRNAs (2):
hsa-miR-548az-5p, hsa-miR-548t-5p

microRNA set: 6-phosphofructo-2-kinase activity
